Organism: Caenorhabditis elegans
Source: Alliance of Genome Resources curated wild-type expression

Genes expressed here (65):
- acc-2 (Acetylcholine-gated chloride channel subunit acc-2): (Nematoda Life Stage, in situ reporter) PMID:33378642
- ace-1 (Acetylcholinesterase 1): (Nematoda Life Stage, in situ reporter) PMID:10438595
- acr-5 (Acetylcholine receptor subunit alpha-type acr-5): (Nematoda Life Stage, in situ reporter) PMID:33378642
- alr-1 (Homeobox ARX homolog alr-1): (L4 larva Ce, in situ reporter) PMID:32814896
- arrd-17 (Arrestin domain-containing protein 17): (Nematoda Life Stage, in situ reporter) PMID:22300764
- arrd-4 (Arrestin C-terminal-like domain-containing protein): (Nematoda Life Stage, in situ reporter) PMID:33378642
- asic-1 (Degenerin-like protein asic-1): (Nematoda Life Stage, in situ reporter) PMID:19037257; (Nematoda Life Stage, in situ reporter) PMID:36200489
- atat-2 (Alpha-tubulin N-acetyltransferase 2): (Nematoda Life Stage, in situ reporter) PMID:21068373
- bas-1 (Aromatic-L-amino-acid decarboxylase): (Nematoda Life Stage, in situ reporter) PMID:33378642; (Nematoda Life Stage, in situ reporter) PMID:15287963
- cat-1 (Major facilitator superfamily (MFS) profile domain-containing protein): (Nematoda Life Stage, immunohistochemistry) PMID:9870940
- cat-2 (Biopterin-dependent aromatic amino acid hydroxylase family profile domain-containing protein;Tyrosine 3-monooxygenase): (Nematoda Life Stage, in situ reporter) PMID:12887685; (Nematoda Life Stage, in situ reporter) PMID:10572056
- cat-4 (GTP cyclohydrolase 1): (Nematoda Life Stage, in situ reporter) PMID:25808955
- ceh-100 (Homeobox domain-containing protein): (L4 larva Ce, expression assay) PMID:32814896
- ceh-21 (Homeobox protein ceh-21): (L4 larva Ce, in situ reporter) PMID:32814896
- ceh-30 (Homeobox protein ceh-30): (L4 larva Ce, in situ reporter) PMID:32814896
- ceh-38 (Homeobox protein ceh-38;One cut domain family member): (L4 larva Ce, in situ reporter) PMID:32814896
- ceh-39 (Homeobox protein ceh-39): (L4 larva Ce, in situ reporter) PMID:32814896
- ceh-40 (Homeobox protein ceh-40): (Nematoda Life Stage, in situ reporter) PMID:23788625
- ceh-41 (Homeobox domain-containing protein): (L4 larva Ce, in situ reporter) PMID:32814896
- ceh-43 (Homeobox domain-containing protein;Homeobox protein ceh-43): (L4 larva Ce, in situ reporter) PMID:32814896
- ceh-44 (Homeobox protein cut-like ceh-44): (L4 larva Ce, expression assay) PMID:32814896
- ceh-48 (One cut domain family member): (L4 larva Ce, in situ reporter) PMID:32814896
- ceh-58 (Homeobox domain-containing protein): (L4 larva Ce, expression assay) PMID:32814896
- ceh-74 (Homeobox domain-containing protein): (L4 larva Ce, in situ reporter) PMID:32814896
- ceh-82 (Homeobox domain-containing protein): (L4 larva Ce, in situ reporter) PMID:32814896
- ceh-88 (Homeobox domain-containing protein): (L4 larva Ce, in situ reporter) PMID:32814896
- ceh-89 (Homeodomain-only protein): (L4 larva Ce, expression assay) PMID:32814896
- che-2 (WD_REPEATS_REGION domain-containing protein): (Nematoda Life Stage, in situ reporter) PMID:10518500
- cle-1 (Collagen alpha-1(XVIII) chain;Endostatin domain-containing protein;Fibronectin type-III domain-containing protein): (Nematoda Life Stage, in situ reporter) PMID:11257122
- dat-1 (Sodium-dependent dopamine transporter): (Nematoda Life Stage, in situ reporter) PMID:30240421; (Nematoda Life Stage, in situ reporter) PMID:11331185; 5 more
- dop-2 (Dopamine receptor 2): (Nematoda Life Stage, in situ reporter) PMID:12887685
- dop-3 (Dopamine receptor 3): (Nematoda Life Stage, in situ reporter) PMID:33378642
- efhc-1 (DM10 domain-containing protein): (Nematoda Life Stage, in situ reporter) PMID:30810526; (Nematoda Life Stage, in situ reporter) PMID:27193298; 1 more
- egl-43 (Zinc finger protein egl-43): (Nematoda Life Stage, immunohistochemistry) PMID:10049362
- exc-7 (RRM domain-containing protein): (newly molted young adult hermaphrodite Ce, expression assay) PMID:32550450
- flp-12 (FMRF-Like Peptide): (Nematoda Life Stage, in situ reporter) PMID:33378642
- flp-22 (SPSAKWMRF-amide 3): (Nematoda Life Stage, in situ reporter) PMID:15236235
- gpa-18 (G Protein, Alpha subunit): (Nematoda Life Stage, in situ reporter) PMID:33378642
- hlh-13 (Helix-loop-helix protein 13): (all stages Ce, in situ reporter) PMID:19103192; (Nematoda Life Stage, in situ reporter) PMID:25340742
- lgc-41 (Ligand-Gated ion Channel): (Nematoda Life Stage, in situ reporter) PMID:36413500
- lin-41 (Protein lin-41): (Nematoda Life Stage, expression assay) PMID:35622497
- mapk-15 (Mitogen-activated protein kinase 15): (Nematoda Life Stage, in situ reporter) PMID:28745435; (Nematoda Life Stage, in situ reporter) PMID:28842414; 1 more
- nhr-67 (Nuclear hormone receptor family member nhr-67): (Nematoda Life Stage, in situ reporter) PMID:19641012
- nid-1 (Nidogen): (Nematoda Life Stage, RNA in situ) PMID:10753123
- nphp-2 (ANK_REP_REGION domain-containing protein): (Nematoda Life Stage, in situ reporter) PMID:25501555
- nsy-7 (Transcription factor nsy-7): (L4 larva Ce, in situ reporter) PMID:32814896
- octr-1 (G-protein coupled receptors family 1 profile domain-containing protein): (Nematoda Life Stage, in situ reporter) PMID:18057198
- osm-6 (Intraflagellar transport protein 52 C-terminal domain-containing protein): (Nematoda Life Stage, in situ reporter) PMID:9475731
- pnc-1 (nicotinamidase): (Nematoda Life Stage, in situ reporter) PMID:24753121
- ptc-3 (Protein patched homolog 3): (Nematoda Life Stage, in situ reporter) PMID:21215260
- qdpr-1 (Dihydropteridine reductase): (Nematoda Life Stage, in situ reporter) PMID:25808955
- sin-3 (Paired amphipathic helix protein sin-3): (Nematoda Life Stage, in situ reporter) PMID:17506990
- sng-1 (Synaptogyrin homolog 1): (Nematoda Life Stage, in situ reporter) PMID:21689733
- srab-12 (Serpentine Receptor, class AB (class A-like)): (Nematoda Life Stage, in situ reporter) PMID:15618405
- sulp-2 (STAS domain-containing protein): (Nematoda Life Stage, in situ reporter) PMID:15814591
- tba-9 (Tubulin alpha chain): (Nematoda Life Stage, in situ reporter) PMID:20421600
- tbb-4 (Tubulin beta-4 chain): (Nematoda Life Stage, in situ reporter) PMID:20421600
- trp-4 (Ion transport domain-containing protein): (Nematoda Life Stage, in situ reporter) PMID:33378642
- tsp-17 (Tetraspanin-17): (Nematoda Life Stage, in situ reporter) PMID:25474638
- ttll-11 (Tubulin polyglutamylase ttll-11): (Nematoda Life Stage, in situ reporter) PMID:29129530
- tyra-3 (G-protein coupled receptors family 1 profile domain-containing protein): (Nematoda Life Stage, in situ reporter) PMID:21412235; (Nematoda Life Stage, in situ reporter) PMID:18057198
- unc-47 (Vesicular GABA transporter): (Nematoda Life Stage, in situ reporter) PMID:27740909
- unc-9 (Innexin;Innexin unc-9): (Nematoda Life Stage, in situ reporter) PMID:19621339
- vab-3 (Paired box protein 6 homolog): (L4 larva Ce, in situ reporter) PMID:32814896
- zfh-2 (Zinc Finger and Homeobox;Zinc finger homeobox protein 4;Zinc finger protein): (L4 larva Ce, expression assay) PMID:32814896

Structure: CEPVL
Cephalic neurons, contain dopamine
Identifier: WBbt:0004933
Parent terms: is a CEP; is a head neuron; is a embryonic cell; part of anterior ganglion (post); part of cephalic sensillum ventral left
